# NCIH446_LUNG

Organism: Homo sapiens
Source: Harmonizome dataset CCLE Cell Line Proteomics
Set type: cell line
Association: gene-cell line associations by differential expression of genes across cell lines
Measurement: protein expression by mass spectrometry

Small Cell Lung Cancer cell line (Cancer Cell Line Encyclopedia)

Genes (339):
METTL9, LCOR, CGNL1, S100A10, RAB21, GHITM, GPA33, CYBA, EXT2, FXN, CENPC, RAB11FIP3, TRAK1, AGPAT5, TAP1, CHD2, CYTH2, MRPL18, DHX29, PSMA8, COG7, MRPS21, PPP3R2, GNAI1, PPP4R3B,
DPAGT1, PPTC7, PBX2P1, LMBR1, CASP5, ALG3, SP110, BARD1, CISD1, IRF2, CCDC126, DNAJB12, RASAL2, PLEKHG3, SULT1A1, LMTK2, CDH13, S100A13, CARS2, SPATA20, SNAPC2, UBE2O, TCTN2, SH2D4A, EIF5,
HSPE1, ABCC4, HNRNPF, TSLIG3C, TRAM2, GRAMD1C, RPUSD3, MFGE8, SLC12A4, JADE2, TNFAIP2, MUC4, MOCOS, TROAP, CRAT, NECTIN2, RNPC3, RPS6KA5, GDPD1, ITFG2, GTPBP4, MAP4K4, TMEM141, RHOG, YY1AP1,
OSBPL11, HLA-B, TPM3, ANXA6, PFAS, GORASP2, SNTB2, MON2, USO1, HLTF, ARL2, PCCB, PASK, ABCB6, AASS, TAPT1, KLF13, ATP6V1H, TERF2, SYNE2, MTERF4, RAB35, MTPAP, VAPA, SNX14,
ABRACL, EMC4, ADGRG6, MRNIP, FZD7, ENO3, MICU1, MCU, MORC3, HSPA2, SDAD1, ELAVL1, SERPINB6, ZSCAN26, NDUFC1, RPL27A, ARSL, FAM20B, TBC1D9B, BLOC1S1, DHX40, GATAD2B, PTPN3, RPF2, PIK3R4,
LYPLA1, UNC5B, SMIM7, TUBB2A, FMNL2, NEMP1, SMAD3, CENPM, ARHGAP8, HDIP1, ERGIC2, NUP88, DDX39B, H2BC1, MFN1, ARHGAP42, TM9SF4, MPG, NIPSNAP3B, MEF2A, ETFDH, KANK1, FMR1, RAD51, GTF2H2,
ACAP1, CBFB, NEDD4, MCUB, COMMD2, ZNF646, GPS1, PPP6R2, CYP2S1, APP, MKI67, MAN1A1, RDH11, RALY, NCKAP1L, BTF3L4, SNX17, TMEM33, ATP23, HSP90AB1, NUB1, TGFB1, HOXB9, MRPL48, RPS3A,
PPP1R12B, DYNC1H1, VPS11, GBA2, RPL35, HNRNPC, RNASEH2A, AKT1, AP1M1, PEX2, EFTUD2, ACOT2, GCK, CNOT12, HNRNPA0, PRKAG1, MIA3, MLKL, IFI35, EIF4G1, ACTR10, TP53I11, KSR1, SPIN1, TOR1AIP1,
SMCHD1, PRC1, TAOK3, PSMC3, MEGF9, FRMD4A, CEMIP2, NCOA2, GNAI3, GLUD1, MUL1, ZNF408, LARP7, SENP6, RGS19, CDH1, RCC1, CTSD, RBBP5, SLC38A2, HNRNPUL2, PPP6C, TAX1BP1, SNX7, SGF29,
FAAP100, PPP2R1A, ARHGEF5, ERGIC3, URB1, CHM, CDK16, RRAGA, GFUS, TMEM9B, PLCD3, CPSF2, TRAF7, NOSIP, SAFB, ARL6, LLGL2, ZFYVE26, SLC1A4, ERAP1, EP400P1, DIMT1, ACOX1, SSH3, PABIR1,
DECR1, ICMT, ALDH7A1, RAB22A, PRRC1, FOSL1, SNTB1, RFXAP, BIRC6, GFER, SLC4A2, ATP13A3, NAA35, CYTH3, CSTF2, MYD88, PRDX2, TMEM131L, NRG1, MDC1, DOP1B, UBTF, CAPS, RRAGD, MND1,
TTC7B, MED9, CARS1, SPPL2B, NECAP1, COPS3, MIS12, PI4K2A, CNN1, MRPS15, DIS3L2, POC1B-GALNT4, SCN11A, CHD9, RCAN3, EPB41L1, IMMT, ECI1, CEP170, NUBPL, LIMS1, KRT13, MYO1E, FRYL, SYNE1,
RPL34, STRN4, MFSD12, VMP1, PIEZO2, NOB1, ERMP1, EIF2AK4, CTBP2, RACK1, ZFAND6, CNNM4, DGKE, AGPAT1, MBD1, NIBAN2, AKAP5, SLC27A4, DHRS2, SLC39A1, HNRNPA3, DPP9, AFF3, SURF6, HYAL1,
ARVCF, ZC3H7B, NUP155, ATP6V0A2, EIF2B4, SYS1, TMEM201, ACP6, MTX1, CDK13, ZNF106, TMEM147, TM9SF2, C5orf15

Link: https://depmap.org/portal/cell_line/NCIH446_LUNG
